# X chromosome

Organism: Homo sapiens
Source: miEAA, miRPathDB GO Cellular component mature

microRNAs (2):
- hsa-miR-155-5p
- hsa-miR-100-5p
